gamma-aminobutyric acid receptor clustering
Canis lupus familiaris, Gene Ontology annotations

The receptor clustering process in which gamma-aminobutyric acid (GABA) receptors are localized to distinct domains in the cell membrane.

Identifier: GO:0097112
Synonyms: GABA receptor clustering
Parent terms: is a neurotransmitter-gated ion channel clustering; part of postsynaptic membrane organization
Aspect: biological process
Evidence codes: IBA biological aspect of ancestor; IEA electronic annotation

Genes annotated directly (2):
- GPHN (gephyrin): involved in, IEA
- LHFPL4 (LHFPL tetraspan subfamily member 4): involved in, IBA; IEA
